Organism: Homo sapiens
Source: GenCC gene-disease validity submissions

Genes (2):
- HADHA (hydroxyacyl-CoA dehydrogenase trifunctional multienzyme complex subunit alpha): strong (autosomal recessive, Labcorp Genetics (formerly Invitae)) PMID:609015 PMID:7738175; supportive (autosomal recessive, Orphanet)
- HADHB (hydroxyacyl-CoA dehydrogenase trifunctional multienzyme complex subunit beta): definitive (autosomal recessive, ClinGen) PMID:8651282 PMID:12754706; strong (autosomal recessive, Labcorp Genetics (formerly Invitae)) PMID:609015 PMID:9259266; supportive (autosomal recessive, Orphanet)

Disease: mitochondrial trifunctional protein deficiency
Identifier: MONDO:0012172
